Organism: Homo sapiens
Source: Enrichr library PFOCR Pathways 2023
Set type: genes read from a pathway figure of a published paper
Resource: https://pfocr.wikipathways.org/

Genes (9):
ATF6, SKP2, ATG13, EIF2A, PLP2, ULK2, XBP1, ULK1, ATF4

Gene list: PMC7734100 F2
Study: PMC7734100
